GO term: ADP-ribosylserine-[protein] hydrolase activity
Species: Rattus norvegicus
Database: Gene Ontology annotations
Description: Catalysis of the reaction: O-(ADP-D-ribosyl)-L-seryl-[protein] + H2O = ADP-D-ribose + L-seryl-[protein].
Identifier: GO:0140292
Synonyms: ADP-ribosylserine hydrolase activity
Parent terms: is a hydrolase activity, hydrolyzing N-glycosyl compounds; is a catalytic activity, acting on a protein
Aspect: molecular function
Evidence codes: IBA biological aspect of ancestor; IEA electronic annotation; ISO sequence orthology

Genes annotated directly (1):
- Adprs (ADP-ribosylserine hydrolase): enables, IBA; IEA; ISO
